microRNA set: ASAP3
Species: Homo sapiens
Database: miEAA, miRTarBase mature

microRNAs (7):
- hsa-miR-499a-5p
- hsa-miR-3667-5p
- hsa-miR-208b-3p
- hsa-miR-208a-3p
- hsa-miR-6814-5p
- hsa-miR-335-5p
- hsa-miR-548ao-3p
